# abnormality of skeletal morphology

Organism: Homo sapiens
Source: Harmonizome dataset GWASdb SNP-Phenotype Associations
Set type: phenotype
Association: gene-phenotype associations by manual GWAS curation
Measurement: genetic association by data aggregation from genome-wide association and other genetic association studies

An abnormality of the form, structure, or size of the skeletal system. (Human Phenotype Ontology, HP_0011842)

Genes (1394):
HLA-DRA, IL23R, TSBP1, LPP, STAT4, NOTCH4, ATG16L1, TNXB, BLTP1, TAP2, ATXN2, HLA-DPA1, OTUD3, BAG6, BTNL2, ITGAM, ERBB3, MCCD1, CARINH, C2, EHMT2, HLA-F-AS1, HLA-DQA2, HLA-DQB2, HLA-DMB,
CFB, ETS1, CLEC16A, NAA25, NR5A2, CD58, NKX2-3, TAGAP, CTSH, HLA-DQA1, IL13, HLA-DRB4, TRAF1, EVI5, ZGPAT, LMX1A, TNFRSF1A, TNPO3, AHI1, PUS10, TNFSF14, FGF14, TNFAIP3, LACC1, GSDMB,
TNIP1, MMEL1, CEP43, FMN2, SAXO1, FREM1, CCR6, MST1, BACH2, PPP6C, PARD3, ANKRD55, PRR16, GLIS3, PHF20L1, IL2RA, TUT7, ARMS2, HLA-DMA, PPT2, PSORS1C1, CD86, SIRPG, AGER, PTPN2,
CDSN, CD69, IFIH1, RNF5, CTLA4, PRKD2, CYP24A1, POU5F1, CDH9, METTL1, BRD2, SPRED2, PRRC2A, ZMIZ1, TCF19, MTMR2, CBLB, SP140, STAT3, TNFSF15, HLA-DPB1, CDKAL1, KIF1B, SLC30A7, BANK1,
SLC44A4, NCOA5, DHX16, CD247, DCC, ICOSLG, JAZF1, STAT2, HSPA1L, THSD7A, TIMMDC1, LOC100506459, ITLN1, HDAC9, LOC100506393, ICOS, INAVA, AGAP2, HORMAD2, ATXN2L, SBNO2, PVT1, CD2AP, CD40, PLEK,
ARHGAP31, MALT1, IGF2, CD6, CTNNA3, MSH5, PHRF1, WHR1, MAPK1, DKKL1, ZNF767P, SKAP2, XPR1, RNASEL, UBASH3A, C6orf15, PXK, SPATA2, MPV17L2, CLECL1, CD226, MERTK, ADAD1, MACIR, IL33R,
SKIC2, FAM107A, UBE3D, LOC100294145, CIMAP1B, BATF, SLC15A2, IL7R, TRIM31, ZFP90, LOC100506047, MLANA, MLLT3, ZNF569, CHST11, IL17REL, NELFE, RPS6KB1, SOX5, KCNMA1, HLA-F, MICA, MANBA, ZBTB46, KIF21B,
EPS15L1, MGAT5, SLC2A9, MUCL3, HCG22, HACE1, PRKRA, CLSTN2, ACKR1, TRIM10, LEKR1, SPEF2, CSMD1, GRB10, SAE1, ARHGEF10, HLA-C, AK5, SUMF1, RELN, MPHOSPH9, MYNN, SNHG28, TMEM39A, SYK,
PDZRN4, GPC5, VAV2, PVR, ZNF433, FHIT, TLL1, OPCML, KANK1, TRIM26, MOG, LINC01551, ASAP1, NDFIP1, DNAJB11, SLC24A3, APOM, PCSK5, DDX39B, RAPGEF5, FCRL3, RPL5, RREB1, NRXN1, NRG1,
PARD3B, ELMO1, TRIM2, CHST12, PLCL2, NLRP11, ALPK2, EGFL6, C1GALT1, CARMIL1, RBMS3, CCHCR1, TIAM1, SAMD12, TOGARAM2, PCDH7, ERBB4, MUC22, YWHAG, MET, AXDND1, TGFBR3, TG, RBFOX1, KPNB1,
IL12A, NCKAP5, LOC100506023, GPR75-ASB3, VTI1A, POPDC3, POU2F3, EFNA5, AGPAT1, IMMP2L, HSDL1, ETV6, CDH18, GRM7, DYSF, DIPK1A, ALDH1A2, PHACTR2, HS6ST3, CYFIP1, DNM3, SDCBP2, NXN, TBC1D4, CLDN14,
RNF213, CTNND2, TNKS, SMAD3, APBB1IP, ST6GALNAC3, MCTP2, CNDP2, CPNE4, DGKQ, DPPA2, PKIA, CNTN6, HEMK1, MAML3, NKAIN2, GATC, CPVL, ARHGEF3, TRAPPC9, EVA1A, MUC21, HSD17B2, CD300A, ZNF423,
NSD1, CASK, COL27A1, SLIT3, NPHS2, DENND1A, ERG, LRRC4C, PSORS1C2, ANKRD26P3, GRIK1, GALNT17, STX8, E2F5, MAGEB10, TNP2, OSBP2, LOC388210, CACNA2D1, PTCHD1-AS, ROBO2, GRIK4, SORBS2, CPE, RSPO2,
KSR2, ARHGEF12, DSCAML1, CADM2, SYN3, ZBTB20, CRACD, HCG23, AACS, NPAS3, AGBL1, RIN2, BABAM2, NOL10, ASB3, DNAAF4, A2ML1, PLXNA2, NCF4, IL6, EPHA6, SFSWAP, CTNNA2, LOC158435, RPS6KA1,
ARHGAP17, PPP3CA, ZFP69, IL7, RAB3B, HNRNPLL, RRP1B, ALK, ARMC9, GFI1, KDM4C, TSPAN16, IRAK2, GIMAP1-GIMAP5, TENM4, CENPM, CHODL, C1QB, SUSD3, DOCK2, CADPS2, FBXO32, USP8, HPGDS, PDZD2,
LRRK1, UNC5B, PTGER3, ICAM3, CDH11, DSCAM, TTYH2, IL12RB2, COL25A1, HAPLN1, PAK5, GGT1, TAFA1, MXD1, HDGFL3, DIAPH1, CYB5B, LOC440600, KLRB1, WNT16, STK39, ABCG2, WLS, IL18RAP, CCDC170,
HBB, HLA-DQB1, PBX2, IL18R1, SLC9A4, LUC7L, LY6G5C, ABO, AIF1, SLC22A12, NRXN2, LY6G6F, SH2B3, CCND3, FAM3C, ERAP1, ATF6B, ATP6V1G2-DDX39B, LRP5, CPED1, TMPRSS6, HROB, EGFL8, TRIM40, IP6K3,
HLA-DOB, HLA-B, ADGRG6, SLC9A2, FUBP3, ARID5B, G6PD, TRAF3IP2, SP7, GPSM3, IL1R1, JAG1, NFKBIE, C6orf47, PPP1R11, TRIM15, PRKN, SMG6, ALPL, AGBL4, IL36R, ATAT1, MARCHF8, AXIN1, UBE2L3,
OR51F1, MPP7, HCG18, MARK3, CNTNAP2, HFE, HOXC4, PRRT1, RPS6KA5, VARS1, CAMK2B, IDUA, MAGI2, GCKR, HLA-DOA, LIPC, THRB, RCL1, PSMD3, TNFRSF11B, HCG26, POLR1HASP, WWOX, OR51B5, DOK6,
WDFY4, CDK6, CDH13, LY6G6C, ITGA4, VARS2, GDF5, PRKCE, VPS52, PSMB8, NME8, MAGI3, ANXA3, GPANK1, CTNNBL1, TRIM39, MAML2, LOC100507377, ABCA13, UQCC2, PNPLA3, GP1BA, REL, ANTXR2, UNC5C,
ADGRV1, TBC1D1, SPTBN1, TBC1D8, PTPRD, RYR3, TNR, DOT1L, CETP, ADAMTS17, GALNT18, GPLD1, DCDC1, HIVEP3, ATP6V1G2, DLG2, COL11A1, ASIC2, N4BP1, CNTLN, MAPT, THPO, ESR1, TNFSF11, RSBN1,
GPATCH1, FARP1, CAST, GRIK2, PRKAG2, DKK3, PDXDC1, SLC14A2, ATP2B4, GLT8D1, NLGN1, YDJC, EXOC1, TNFRSF13B, USF3, NFKBIL1, ALDH18A1, BCL2L15, PSMB9, PDE2A, TIMM23, SYNGAP1, CCSER2, ALDH2, WIPF1,
BCAT1, THSD7B, CPN1, TSPAN9, SLC39A11, TMEM263, CNTN4, FRMD4A, LIMCH1, CSNK2B, SLC17A3, CLIC1, VWA7, SLC9A9, LINC00578, ZBTB22, DOCK7, PCDH9, ALDH7A1, ITPR3, COL11A2, SNHG32, NCK2, VPS13B, DLGAP1,
HBA1, DENND4A, TMEM79, GABRG3, HSD17B8, LST1, FBN2, FERRY3, CSTA, AIRE, PPT1, BRAP, GNL3, RTKN2, PTPN22, PHTF1, TSHZ2, CASTOR1, ABCF2, SAMM50, GRM4, CDKN2B-AS1, MEF2C, EPHA5, CRHR1,
ATP8A1, CDH23, LOC100506274, HCG27, PRKG1, CHN2, SLC24A4, SLC17A2, STK24, KIF5A, WDR72, ATP6V1B1, ADAM19, LOC100287329, OCA2, FTCDNL1, HDAC5, PADI4, ADAMTS18, SEC24B, MCF2L, C5, ANO6, LRRTM4, PTBP3,
CCL27, COL6A4P1, TNF, COL4A2, MBP, RPL13A, XPO7, TERT, RPS11, MAP3K4, C8orf34, LRP2, LBX1, TYMP, MECOM, RAP1A, PSMA4, AVL9, CCDC162P, KCNT2, NRCAM, MIMS1, SPSB1, ZKSCAN4, CNTFR,
LRP1B, DUS4L, RGS14, JAKMIP1, NKAPL, CD84, MCTP1, COG5, ZSCAN26, ZWINT, PPP1R10, RNF39, RIT2, PPM1H, REEP3, MICB, OR12D3, RAB14, AKAP6, TFR2, GNL1, JMJD1C, CEP89, SLC7A1, MDGA2,
DENND1B, ENOX1, XKR9, UQCC1, RSPH14, GABBR1, NRBF2, DDX6, SLC6A11, BAZ1B, ZNF175, PGBD1, DAXX, IRF5, CTIF, KIRREL3, LOC401324, ENPP3, ASB15, PHACTR3, SOX6, OSBPL1A, PRKCH, PDS5A, MDC1,
COL2A1, PSORS1C3, RPS18, TSPAN5, ZNF302, STMN2, MMP26, ADAMTS6, MOB3B, TAPBP, ANK1, PAPOLA, FSTL5, PLEKHA1, SH3BP5, MFHAS1, SCN3A, CKAP5, ETFA, NAV3, POMGNT2, ISG20, IBSP, LOC100130458, IFI16,
GALP, NRM, MYO18B, GPC6, LOC100133286, FGFR2, RCHY1, MYOF, NTN1, CEP128, NCAPH2, PCM1, CARD9, VTCN1, ZNF804A, ZNF165, IL6R, BTN2A1, GRIN2A, EPO, MMP25, FMN1, PRICKLE1, MCM8, UBN2,
PTPRT, IL11RA, SENP6, EFEMP1, UBR2, GSAP, UGT3A2, PLCL1, PFKP, IL21R, GCH1, DNAH10, NRG3, PON1, ZKSCAN8P1, CD28, LRP4, PTK7, SEMA6B, TRPS1, PLEKHA7, PDE10A, ASTN2, HYCC1, PHACTR1,
MAST4, CATSPER3, SLC17A1, LOC643770, DCLRE1C, SPATA6L, SPATA31E1, AUP1, CNTNAP4, RERE, TP63, TBC1D31, LEMD2, CNDP1, ETFB, RNF115, SHISAL1, DYNC1I1, UHRF2, HPCAL1, RNASET2, MLN, PIGZ, KCNH8, CFL1,
CACNG4, CDKN2B, ABLIM3, CERS6, RAB40C, STOX1, SLCO1C1, FTO, PIGQ, PRKCB, MALRD1, CAMK2D, DNAI1, ACER1, LMBRD2, SPTLC3, ACAN, NUFIP1, LAMA1, ADGRB3, AHCTF1, GPALPP1, NGF, TSPYL5, ENAH,
MRPS31, SCN7A, BLK, MYH14, ZBTB38, USP3, ENHO, OR2W1, RBFOX2, SPSB4, BAX, SLC2A11, PAPOLG, PEAK1, BLM, TUSC3, HLCS, EIF3F, MN1, LGI1, TRHDE, DDC, SLC71A2, GSN, MYT1,
PARVA, PPP1R18, OLFM3, SPCS2, PPP2R3C, NR1I2, LZTR1, LOC100505938, MSRA, EMILIN2, WWC1, ARL15, ARL8B, SLAIN2, HSPA14, TRIM41, CDK5RAP2, OR51E2, ALX4, TAF1B, NHERF1, CDH5, SULT2B1, TBC1D22A, CCDC91,
RGMA, NRP1, CDNF, GNA12, SPHKAP, EIF4E3, APCDD1, NACA2, TASOR2, EYS, EDAR, NSRP1, OSBPL2, PPA2, NTMT1, LOC285819, MMP16, ADAMTS1, COLEC12, ERCC4, GNAO1, LIMS1, BAZ1A, CCDC38, GNA14,
ANAPC4, GRK5, CSF2RB, RASSF8, C9orf152, FAM234A, SHKBP1, SEC14L5, MAST2, MPRIP, SLC9A8, EMSY, FOXO1, ARB2A, LOC100506446, PADI2, YTHDC2, FAM135B, TMEM135, ZNF789, NPAT, DIS3L2, DEPDC5, ATP10D, DNAH8,
CHRND, FRA10AC1, RORA, LOC100507175, PLXNA4, MTHFD1L, SLC22A11, LLGL1, TRPC1, TIAM2, CNNM1, LINC00303, APOL3, PLEKHA6, MRC2, SCML4, KAZN, KCNAB2, CREB3L2, FAM53B, SDK1, LYN, ZNF667, SARNP, ANK3,
ZNF438, PDE7B, OSMR, PDC, IDE, MVB12A, MUS81, CCDC146, SLC38A7, PSMB2, INF2, AMFR, PALM2AKAP2, CALCR, LOC643542, SP100, ELF5, RNF152, LY6G6D, ELOVL6, MYH13, NELL1, NTRK3, ABCA1, NTM,
MICAL3, CDC42BPB, SOAT1, ESRRG, COL28A1, CAPN7, GRAMD1B, IPO8, AFF3, CNTN5, KANSL1L, SLC26A5, CIAPIN1, TATDN3, NPAS2, AUH, CATSPERB, MAP2K6, RIN3, STON2, FOXK1, ANKRD12, PIK3CB, GPR137B, KCNJ6,
EPAS1, VIT, LAMB4, NELL2, RAB5A, CAMKMT, FIBP, GET1, ZNF618, CELF2, TMC1, OARD1, LRP11, COA8, WDR7, NRP2, NACC1, TGFB2, KRT73, LSM4, MEIS1, MTMR10, DAB2IP, LOC100128714, MSH2,
PLCB1, HNMT, ME2, APOC1, ULK4, STK32B, SGCD, LAMA3, LOC729506, CSN1S2AP, POLR2C, WDR62, ST6GAL1, SERPINE2, FLJ46010, PHF2, STAC, TIRAP, TCF12, CHGB, IL1RAP, SCCPDH, REST, RPGRIP1L, IFT80,
KIF26B, SHISA9, KLHL3, RHPN2, CLEC2D, HNRNPUL1, DGKB, PID1, GRID1, TFB1M, MACF1, BDKRB2, ATP10B, SVEP1, ADARB2, MMP20, HM13, ZFP57, EEF1DP3, THYN1, TPTEP1, CTDSPL, DMRTB1, ETV7, RNLS,
FMNL2, BTBD10, THADA, OR13D1, OR8A1, ADRA1B, TCF4, ACMSD, ANO2, CLASP2, PDSS1, ARID1B, KCNK12, KIAA1217, SLCO1B7, MKRN2, RWDD4, ATP8A2, PTPN1, PANK4, PEBP4, EIF4G1, WSCD2, GRAMD1C, PPHLN1,
VSTM4, ABR, GOLGB1, RIPK4, PTPRM, ATP10A, SARM1, OTOGL, TEKTL1, ZNF460, ABCB1, SWAP70, LSS, GRAMD4, PTPRC, ARHGEF18, SH3BP2, LOC648987, KCNS3, TTC28, NHSL1, OXR1, DPP10, FLT1, ZSCAN23,
NMT1, CLVS1, CCM2, ELL, RYR2, ZNF329, KCNH5, CLEC4A, MGLL, SLAMF6, ZNF704, CCDC81, PLEKHG1, DTWD2, ANXA6, LOC400927, EXT2, DCAKD, LINC01587, FAM13A, PTCD3, RAF1, NALF1, EXOC4, ALOX5,
SEMA6D, FYB1, SPATA2L, PRMT1, FSTL4, ATP9A, LIN28B, TLK1, NOX3, ADGRE4P, NUP58, TM7SF2, ECI2, CPN2, GABRR2, DCLK1, CARM1, LOC285423, PDE1B, FUT2, TRRAP, PLPPR5, APP, CREB5, TPM4,
DPY19L1P1, DDX31, MCM3AP, PCSK2, B4GALNT3, KCMF1, MCC, AP3D1, TMEM232, STPG2, COL1A2, JDP2, ZNF160, SLC5A12, ZAN, RPS6KA2, PCAT4, SLC28A1, DEPTOR, TMEM97, ZC3H3, RAP1GAP2, PMP22, ATG5, ADGRL4,
FOXP1, ALDH1L1, EML6, PTPRS, RAC1, MACROD2, ZNF365, BACE2, WWP2, LOC100288974, IGSF5, CARD8, ALOX15, CSRP1, FER, RCOR1, PXT1, TMEM51, XYLT1, SLX4IP, AQR, TMEM178A, GAD2, COG6, LOC100505718,
TMEM132C, LTF, AMBRA1, EXPH5, PAIP2B, CELF6, TSNARE1, LRRFIP1, BOLA3-DT, BBOX1, BEAN1, AMPH, PCNT, TBX21, GFRA1, SORCS3, USP47, LMNTD1, ZFAND4, MBL2, MTSS1, IL2RB, GTF3C3, AGTR1, TPH2,
SIGLEC6, LINGO2, MGAT5B, TNIK, PSAT1, LHFPL6, FNDC1, ZNF516, LOC285889, GALNTL6, OLFM4, ABTB3, ZNF608, CACHD1, PRKCA, GABRB1, FAT1, PITRM1, KCTD10, CACNA2D3, EYA4, LARGE1, PLA2G4E, ARHGAP8, NAALADL2,
SGF29, CAMK1D, PCID2, UPF2, ISM1, BRI3BP, WARS2, ERC2, GPR149, DIRC3, LINC01121, IL20RA, CGN, OR51A7, PDE4D, SMCO4, SEMA5A, DAB1, AUTS2, GOSR1, COL14A1, TNFRSF1B, FARS2, FABP6, NTRK2,
EFCAB11, CDK14, METAP1D, PROX1-AS1, GLRA3, ESPL1, ARHGAP44, MYB, ASIC5, EXT1, TACC2, SCHIP1, PDGFD, PLD5, CYP4F8, TRIOBP, POLR1D, SGPL1, FGF1, CCDC148, ADGRL2, MCUB, ELK3, ITK, PKM,
CNBD1, CRMP1, RAE1, MEG8, FCRLA, GPR37L1, IQCJ, IQCJ-SCHIP1, SYT6, TPST2, BCHE, LOC730102, TFRC, ASB13, PHLDB2, MCF2L2, ALKBH8, ANK2, GRM8, EGFR, ZNRF3, SH3YL1, GOLIM4, TMEM176A, REC114,
PDSS2, LRRC69, SPTA1, NUP93, TEC, GPR176, SLC6A1, AKNA, TVP23C, GMDS, KLHL28, ROR2, OBSCN, TLCD3A, CHFR, LOC283299, MYO9A, FAM167A, ENPP6, MAMDC2, TNN, NOS1AP, ENPP2, FANCL, PARP6,
NFIA, CSF1R, CUL5, N4BP2, RAD50, KCNA2, GIGYF2, CLDN10, OR51B6, NFYC, BPGM, SMC5, RRAGD, PLCXD2, AAAS, ABHD10, ARHGAP25, SLC26A7, PDE1C

Link: http://jjwanglab.org/gwasdb/gwasdb2/gwasdb2/go_trait/HP:0011842
